Cancer cell, Bone marrow, Medulloblastoma
Homo sapiens, CellMarker 2.0

Cell Ontology: CL:0001064
Papers: Stalled developmental programs at the root of pediatric brain tumors. Nature genetics 2019 (PMID 31768071)
Tissue: Bone marrow
Condition: Medulloblastoma

Marker genes (6):
- BARHL1 (BarH like homeobox 1): experiment (PMID 31768071)
- OLIG3 (oligodendrocyte transcription factor 3): experiment (PMID 31768071)
- PAX6 (paired box 6): experiment (PMID 31768071)
- PCSK9 (proprotein convertase subtilisin/kexin type 9): experiment (PMID 31768071)
- PDE1C (phosphodiesterase 1C): experiment (PMID 31768071)
- ZIC1 (Zic family zinc finger 1): experiment (PMID 31768071)
